Organism: Mus musculus
Source: RegNetwork

Targets (1033):
Irf9, Steep1, Ash1l, Tor1aip2, Neto2, Dip2c, Caml, Nhsl3, Ctdspl, Myf5, Znrf1, Tcf4, Klhl20, Ptp4a2, Has2, Cacul1, Fgf4, Tor1b, Kif26b, Frs2, Hmbox1, Rab22a, Tlcd3a, Azin2, Dyrk1a,
Ca10, Otud4, Epha4, Tagap, Syap1, Dusp2, Mknk2, Defb42, Uchl1, Cnot12, Tbcel, Map3k5, Dctn4, Gabrg2, Ptgfrn, Dab2, Napepld, Kdm6b, Wwtr1, Gpr88, Panx2, Dcbld2, Egln3, Osbpl5, Zbtb4,
Zc3h12c, Erc1, Rab11fip4, Ttf2, Angel2, Rnf13, Liph, Rabep1, Pdcd1lg2, Slc25a27, Zfp367, Nfic, Nrip3, Josd1, Cry2, Marchf8, Mylip, Reps2, Fndc3a, Pik3ap1, Gda, Tcte3, Armcx1, Egr2, Zfp91,
Jak1, Pcdha7, Ddx5, Oxr1, Rasl11b, Pxylp1, Npas2, Cnot4, Sema3c, Ccnd1, Tbc1d9, Cavin3, Snn, Dapk2, Chd9, Egr3, Susd6, Srcin1, Xiap, St6galnac6, Tex261, Kif13a, Msl1, Rsrc2, Aktip,
Slc16a9, Xrn1, Wnk1, Alkbh5, Sash1, Fkrp, Scamp2, Hs2st1, Magi3, Lypd6, Mgll, Fbxo21, Ifng, Il6st, Gbf1, Acbd5, Eef1a1, Fam13c, Lama3, Topors, Tanc2, Nup35, Tal1, Mex3d, Ocrl,
Nfib, Gabbr2, Bltp3b, Shtn1, Rap2c, Bcl2l2, Ezh1, Neurog3, Tmem168, Rprd2, Gnb5, Tbc1d8b, Ormdl3, St6galnac3, Ube2q2, Stk38, Nos2, Papola, Cep57, Nrp2, Erlin1, Sh3bp5, Slc30a3, Rpa2, Sall3,
Asf1a, Prdm12, Lpar3, Pcdha1, Kmt2a, Slc49a4, Vldlr, 6030458C11Rik, Eloa, Tada2b, Vash2, Sar1b, Zfp697, Pcdha9, Mkrn1, Nek9, Sike1, Ints15, Rabgap1, Dsg4, Vegfa, Map3k11, Srsf12, Cxcl12, Prrg1,
Fgd5, Retreg3, Marchf6, Wnt9b, Rassf2, Rbl1, Rab5b, Fto, Mmp23, Zfp827, Tardbp, Ppp1r9a, Shoc2, Pafah1b2, Camk2n1, Rybp, Zfp704, Isoc1, Sult1a1, Mapre3, Rab8b, Dynlt2b, Setx, Grhl2, Arhgap35,
Mterf4, Mastl, Ate1, Ephb4, Cald1, Lmo3, Crk, Rgma, Zfp9, Atad2, Arap2, Agfg2, Foxb1, Ypel2, Ptprj, Socs7, Aim2, Cnot7, Cadps, Dpyd, Satb2, Camta2, Asb3, Tbc1d12, D930048N14Rik,
Neo1, 5730460C07Rik, Oga, Irf1, Skor1, Ddias, Zbtb6, Nedd4l, Abhd16a, Phip, Fnbp4, Slc16a12, Rbl2, Npas3, Olfm3, Btbd10, Timp2, Flt1, Atxn1l, Snx12, Arel1, Ank2, Asb8, Epc1, Nanos1,
Zfta, Atl3, Clip4, Yes1, Runx1, Nptx1, Ism1, Klf10, Fat2, Afg3l2, Cdkn1a, Dmtf1, Wfs1, Zbtb18, Mbtps1, Vps26a, Scn8a, Slc40a1, Tet2, Trim3, Ikzf2, Tspan9, Arl6ip6, Serp1, Tgfbr2,
Thra, Arx, Mtm1, Mcl1, Celsr2, Phyhip, Pip4k2c, Lpgat1, Rab12, Gnl1, Kcna5, Epha5, Kbtbd8, Wac, Cadm2, Slc30a1, Neurod2, Itfg1, Ppp6c, Luzp1, Polr3g, Rapgef2, Snx16, Sf3b1, Arhgap1,
Sp1, Pcdha4, Dusp8, Map7, Ppp6r3, Fam117b, Zfp512b, St8sia3, Tnrc6b, Ankrd52, Frmd4a, Jazf1, Klhl28, Wdr37, Rasgef1a, Ubfd1, Sulf1, Pkia, Ttc9, Pfkp, Kalrn, Fgd1, Usp32, Atg2b, S1pr1,
Eri1, Zfpm2, Pak5, Set, Mat2b, Pip4k2a, Map3k1, Rgs7bp, Fbln1, Ubxn2b, Rcan3, Elovl7, Pank3, Pcdha8, Wdr45, Prr16, Cep97, Eif4e2, Slc6a5, Tiam1, Camk2n2, Eif5b, Fbxo31, Snx8, Hs3st5,
Ddhd1, Zbtb44, Rhoc, Rev3l, Cic, Prex1, Ctdspl2, Aff4, Kmt2b, Asxl2, E2f1, Tshz3, Gxylt1, Plagl2, Dnajc27, Pcdha6, Sema4g, Dynlt5, Ttn, Macrod2, Hif1a, Itgb8, Mfap3l, Med13, Pcyt1b,
Arhgef4, Pcdhac2, Hsd17b11, Elk4, Acat3, Zfp385a, Rassf8, Sema4c, Lrp8, Gabpb1, Arhgef11, Unk, Pxdn, Zdhhc8, Tmem50b, Pla2g3, Pten, Kcnq2, Eea1, Map2, Tmem65, Tmem127, Lhx6, Tesk1, Rps6ka1,
Elovl6, Tnks2, Phf6, Ifit3, Psg29, Kat2b, Tnfaip1, Kctd1, Nrbp1, Tnrc6c, Adm, Slc22a15, Slc4a4, Pitpna, Uevld, Lbp, Dgke, Taok2, Rab11fip1, Zfp213, Abhd5, Phlpp2, Plekhm1, Smoc2, Jpt1,
Pcsk1, Gpr146, Tob2, Slc2a4, Ankib1, Smg1, Zdhhc9, Trpv6, Ints6, Chmp4c, Gigyf1, 2510009E07Rik, Cd53, Epb41, Ankmy2, Irak2, Gmfb, Apcdd1, Qki, Arhgef18, App, Ahnak, Npat, Sinhcaf, Ptchd1,
Sema4b, Rb1, Dsn1, Slc22a23, St8sia2, Tbx3, Neurog1, Nfat5, Spout1, Shc4, Xrcc4, Zfp708, Kdm2a, Ccng2, Crybg3, Mpdz, Rab11fip5, Rps6ka5, Mapk9, Cers6, Ccnj, U2surp, Lrch1, Tafa1, Wasf1,
Btbd7, Ptpn21, Ccser2, Afg1l, Slc25a36, Plekhm3, Abcg4, Foxn4, Scn1a, Ugdh, Vezf1, Rnf128, Cacna2d1, Rnf6, Mynn, Abl2, Skil, Maf1, Pkd2, Ankfy1, Zbtb7a, Tmub2, Tmem154, Sack1h, Taf12,
Ppp2r1b, Ube3c, Ereg, Ube2w, Gpr63, Fbxo10, Dpysl5, Arid4a, Mtf1, Ptpro, Cd69, Ldlrap1, Qtman, Tle4, Stxbp5, Tet3, C2cd2, Acsl4, Cdc37l1, Habp4, Kcnk12, Atp1a2, Ano6, Osm, Ulk1,
Kmt2c, Kpna3, Col4a4, Trp53inp1, Pcdha12, Gab1, Gmnn, Nbea, Mmp24, Rb1cc1, Fcho2, Midn, Cybb, Nagk, Ctsf, Glod4, Epb41l5, Chst10, Slc4a7, Fbxo41, Kif3b, Tmcc3, Mink1, Magee1, Miso1,
Kmt5b, Atg2a, Srpk2, Fryl, Ntn1, Scml2, Sp8, Sorbs2, Hycc2, Pcdha2, Epha7, Cngb3, Map3k8, Hif1an, Pik3r1, Rab30, Sp100, Lif, Trp53inp2, Scpep1, Hnrnpul2, Dock4, Hsd11b2, Derl2, Ubc,
Gm9949, Skp1, Garem1, Kpna2, Igf2bp1, Sipa1l3, Tmod2, Entrep2, Celf2, Ajuba, Abca1, Adipor2, Btg3, Gpr137c, Furin, Reep3, Rtn1, Rarb, Plekhg5, Ptbp1, E2f5, Map3k12, Camta1, Tnfrsf21, Sybu,
Acat2, Eif5a2, Klhl23, Gabarap, Grm7, Scrt2, Rasa2, Usp46, Bcl2l11, Sirt7, Ngrn, Nr2c2, Atg7, Arl4c, Ankrd50, Prkcb, Sdhd, M6pr, Tmed8, Mycl, Metap1, Sertad2, Sntb2, Twf1, BC013529,
Gad2, Tppp, Elavl2, Lamp5, Ccnt2, Kif5a, Heg1, Hmx3, Plekha3, Rgl1, Socs6, Ubap1, Sorl1, Mtus2, Etnk1, Pcdha3, Fat4, Rrm2, Pcm1, Eppin, Ankrd17, Dnmt3a, Zfp800, Pknox1, Elk3,
Clock, Fgd4, Ppara, Prr15, Ssh3, Cd274, Klf12, Slc35f3, Tmem100, Nbl1, Mapk14, Rnf150, Dennd10, Fxr1, Zfp365, Ski, E2f3, Dlx6, Fastk, Rock2, Ostm1, Fndc3b, Ttc39a, Actr1a, Lamp2,
Mycn, Nploc4, Hbp1, Rps6ka4, Fam117a, Chd5, Prrx1, Ppp1r3b, Rnf2, Klhl2, Sik1, Spcs2, Fmn1, Ptprd, Plac1, Mtln, Lhx9, Chaf1a, Nol4, Tslp, Coro2b, Nabp1, Mier1, Arhgef7, Ppp1r21,
Ap3d1, Myo10, Tmem123, Sos1, Ankrd9, Myo1d, Smoc1, Stx6, Fbxl4, Chic1, Hmga2, Iqsec2, Myt1l, Phf7, Col4a3, Rad21, Pcdha5, BC030336, Il17rd, Ptpn4, Ap3b1, Slc17a7, Tnfsf11, Gpc6, Bcl11b,
Tnrc6a, Hoxd10, Klf9, Ccdc160, Arl4a, Mapk4, Zdhhc1, Lpcat2, Ppp3r1, Rbsn, Phaf1, Foxj2, Frmd6, Stat3, Pfn2, Crct1, Tmcc1, Adamts5, Arhgef10, Tsc22d2, Ficd, Gramd1a, Sh3pxd2a, Dpp3, Cygb,
Jtb, Znfx1, Emsy, Fyn, Nckap5, Spry4, Slc1a2, Styx, Plekha7, Vsx1, Txnip, Unkl, Rasip1, Akap13, E2f2, Rlim, Washc5, Col17a1, Psmc6, Apbb2, Csf1, Rbbp7, Efnb1, Pthlh, Phf1,
Atp11c, Map3k14, Myh14, Etv1, Arhgef28, Rasd1, Egfr, Tgfbrap1, Sqstm1, Dnajb5, Iqsec1, Ear6, Zfp553, Vangl1, Fmnl3, Dync1li2, Spp1, Pkd1, Parp6, Wee1, Dcaf8, Fbxo39, Smad5, Dmrta2, Satl1,
Crot, Adam9, Zfyve26, Foxj3, Arl5a, Spopl, Ppp2r2a, Lmo4, Lin52, Psd, Slc6a15, Klf11, Gid4, Nhlh1, Aak1, Nxpe2, Ankrd44, Xdh, Map3k9, Zfp362, Ankrd13c, Bahd1, Rhov, Atg16l1, Bambi,
Cc2d1a, Rc3h2, Ago1, Igsf10, Akt3, Kndc1, Arid4b, Map3k2, Cntnap1, Ssx2ip, Ppp1r3a, Slc67a2, Rgs8, Pgbd5, Zbtb47, Polq, Neurog2, Scamp5, Ero1b, Slc24a2, Fjx1, Col19a1, Hlf, Arhgap26, Frmpd4,
Zfp652, Dnajb9, Samtor, Sfmbt1, Lrrk1, Pxk, Sgms1, Bicd2, Itch, Prr14l, Trim37, Ctsa, Rgmb, Usp24, Zbtb41, Zfp148, BC037034, F3, Rapgefl1, Cep120, Hapstr1, Stc1, Smad7, Fam168a, Pak3,
Med12l, Nr2c1, Slain2, Pcdha11, Cxadr, Phtf1, Zhx2, Rsrp1, Retreg2, Atxn1, Rell1, Fnbp1l, Pdgfra, Smad6, Plekho2, Dstyk, Arhgap12, Cyld, Morf4l1, Phtf2, Ubr5, Laptm4a, Fam3c, Strip2, Gosr1,
Ythdf3, Ncoa3, Itpripl2, Brip1, D030056L22Rik, Atxn7l1, Dpysl2, Rbfox1, Plcb1, Fam219b, Pafah1b1, Csnk1g1, Ndel1, Eif4g2, Cfap97, Gpr6, Map3k13, Bmpr2, Spty2d1, Acer2, Sall1, Trip10, Dnajc2, Fzd7, Cstf2t,
Slc41a1, Hmgb3, Osbp2, Pde5a, Mtmr3, Plppr1, Olfm1, Ern1, Ss18l1, Larp4, Dcun1d3, Dip2a, Nr0b2, Rasa1, Rubcn, Ccnd2, Pde3b, Itprid2, Dmd, Nufip2, Tgoln1, Hemk2, Ryk, Rnf38, Dnal1,
Pcdhac1, Fbxl5, Slc16a6, Srgap3, Tiam2, Cfl2, Akap17b, Olfml3, Foxa1, Zfp236, Alx4, Fbxw11, Eeig1, Erbin, Zbtb43, Pcbp2, Rnf4, Bnip2, Mecp2, Sema7a, Dennd5b, Lima1, Lamc1, Rsbn1, Dazap2,
Fbxo28, Pcdha10, Nr1h4, Sumf1, Dnm2, Paf1, Limk1, Dyrk4, Scn2a, Mllt6, Vasp, Btg2, C80913, Tgoln2, Ino80d, Tmem64, Nsun7, Brd1, Enpp5, Naa30, Brms1l, Lhx8, Sema5a, Il25, Zbtb9,
Tusc2, Arhgef3, Ino80, Mapre1, Ip6k1, Usp3, P2rx4, Slc6a9, Cenpo, Mfn2, Ube2j1, Taok1, Fyco1, Pou6f1, Lrig1, Tsg101, Tanc1, Fbxl3, Mark4, Atp2b2, Creb1, Golga1, Micu1, Slc35a1, Ttc24,
Rragd, Ipo9, Rnase2a, Nrxn1, St3gal1, Kcnj10, Pbx3, Mysm1

Regulator: mmu-miR-93-5p
